# PMC10308129__F2

Organism: Homo sapiens
Source: Harmonizome dataset PFOCR Pathway Figure Associations 2024
Set type: pathway
Association: protein-pathway associations extracted from figures in published literature
Measurement: association by literature curation

Krüppel-like factor 10 (KLF10) as a critical signaling mediator: Versatile functions in physiological and pathophysiological processes (Pathway Figure Optical Character Recognition, )

Genes (7):
- ITCH (itchy E3 ubiquitin protein ligase)
- JUN (Jun proto-oncogene, AP-1 transcription factor subunit)
- KDM6A (lysine demethylase 6A)
- KLF10 (KLF transcription factor 10)
- SIAH1 (siah E3 ubiquitin protein ligase 1)
- SMAD2 (SMAD family member 2)
- SMAD7 (SMAD family member 7)

Study: PMC10308129
Link: https://pfocr.wikipathways.org/figures/PMC10308129__F2.html
